# MDP1

Organism: Homo sapiens
Source: miEAA, NPInter mature

microRNAs (16):
hsa-miR-1271-3p, hsa-miR-1298-5p, hsa-miR-182-3p, hsa-miR-184, hsa-miR-204-3p, hsa-miR-205-5p, hsa-miR-211-3p, hsa-miR-212-5p, hsa-miR-30b-3p, hsa-miR-30d-3p, hsa-miR-30e-3p, hsa-miR-329-3p, hsa-miR-382-5p, hsa-miR-6893-3p, hsa-miR-9-5p, hsa-miR-96-5p
